phosphorylation-dependent protein binding
Bos taurus, Gene Ontology annotations

Binding to a protein upon phosphorylation of the target protein.

Identifier: GO:0140031
Parent terms: is a modification-dependent protein binding
Aspect: molecular function
Evidence codes: IEA electronic annotation; ISS sequence or structural similarity

Genes annotated directly (2):
- SOCS2 (suppressor of cytokine signaling 2): enables, ISS
- YWHAG (tyrosine 3-monooxygenase/tryptophan 5-monooxygenase activation protein gamma): enables, ISS

Genes annotated directly: enables, IEA (7):
NBN, LYN, SOCS7, PELI2, PLCG2, ANK2, VAV1
